Organism: Homo sapiens
Source: Harmonizome dataset COMPARTMENTS Text-mining Protein Localization Evidence Scores
Set type: cellular component
Association: protein-cellular component associations from automated text-mining of biomedical literature
Measurement: association by text-mining

Genes (29):
- KIAA1958 (KIAA1958)
- MRO (maestro)
- QRICH1 (glutamine rich 1)
- PMPCB (peptidase, mitochondrial processing subunit beta)
- ISCU (iron-sulfur cluster assembly enzyme)
- KCTD1 (potassium channel tetramerization domain containing 1)
- IL20RB (interleukin 20 receptor subunit beta)
- HSPD1 (heat shock protein family D (Hsp60) member 1)
- ZMYM4 (zinc finger MYM-type containing 4)
- ZMYM2 (zinc finger MYM-type containing 2)
- TOMM40 (translocase of outer mitochondrial membrane 40)
- ZMYM3 (zinc finger MYM-type containing 3)
- FXN (frataxin)
- NNT (nicotinamide nucleotide transhydrogenase)
- HSPA4 (heat shock protein family A (Hsp70) member 4)
- FES (FES proto-oncogene, tyrosine kinase)
- RNMT (RNA guanine-7 methyltransferase)
- LAP3 (leucine aminopeptidase 3)
- CDSN (corneodesmosin)
- SAMM50 (SAMM50 sorting and assembly machinery component)
- FDXR (ferredoxin reductase)
- DHX9 (DExH-box helicase 9)
- ADRB1 (adrenoceptor beta 1)
- PPA1 (inorganic pyrophosphatase 1)
- TOMM20 (translocase of outer mitochondrial membrane 20)
- CRYZ (crystallin zeta)
- XRCC6 (X-ray repair cross complementing 6)
- AKR1B1 (aldo-keto reductase family 1 member B)
- ACO2 (aconitase 2)

Gene list: mitosome
A double-membrane-bounded organelle that functions in iron-sulfur protein maturation; evolutionarily derived from mitochondria. The mitosome has been detected only in anaerobic or microaerophilic organisms that do not have mitochondria, such as Entamoeba histolytica, Giardia intestinalis and several species of Microsporidia. These organisms are not capable of gaining energy from oxidative phosphorylation, which is normally performed by mitochondria. (Gene Ontology, GO_0032047)
